NSC80734
Homo sapiens, Probes & Drugs

Targets (10):
- KDM4E (lysine demethylase 4E): biochemical pActivity 4.45
- MAPK1 (mitogen-activated protein kinase 1): biochemical pActivity 4.5
- MEN1 (menin 1): biochemical pActivity 5.95
- IL18 (interleukin 18): cellular pActivity 6.6
- MAPT (microtubule associated protein tau): biochemical pActivity 4.55
- RORC (RAR related orphan receptor C): biochemical pActivity 4.7
- LMNA (lamin A/C): biochemical pActivity 4.5
- KMT2A (lysine methyltransferase 2A): biochemical pActivity 6.0
- POLB (DNA polymerase beta): biochemical pActivity 4.25
- PKM (pyruvate kinase M1/2): biochemical pActivity 4.4
